microRNA set: Ccdc71l
Species: Mus musculus
Database: miEAA, NPInter mature

microRNAs (6):
mmu-miR-30a-3p, mmu-miR-30b-3p, mmu-miR-30c-2-3p, mmu-miR-30d-5p, mmu-miR-30e-3p, mmu-miR-384-3p
